Organism: Caenorhabditis elegans
Source: Gene Ontology annotations
Aspect: molecular function
Evidence codes: IBA biological aspect of ancestor; IEA electronic annotation; ISS sequence or structural similarity

Genes annotated directly (2):
- ant-1.3 (ADP/ATP translocase): enables, IEA; IBA; ISS PMID:18498090
- dif-1 (Protein dif-1): enables, IEA

Genes annotated directly: enables, IEA; IBA (6):
ant-1.4, ant-1.1, R07E3.4, C47E12.2, ant-1.2, F25B4.7

GO term: ATP:ADP antiporter activity
Catalysis of the reaction: ATP(out) + ADP(in) = ATP(in) + ADP(out).
Identifier: GO:0005471
Synonyms: adenine nucleotide translocase; ADP/ATP carrier protein; ADP/ATP translocase; ATP/ADP exchange; ATP/ADP exchanger
Parent terms: is a ATP transmembrane transporter activity; is a ADP transmembrane transporter activity; is a antiporter activity
